microRNA set: MT1F
Species: Homo sapiens
Database: miEAA, miRTarBase mature

microRNAs (3):
hsa-miR-192-5p, hsa-miR-215-5p, hsa-miR-219a-5p
